# H1 histones (H1)

Organism: Homo sapiens
Source: HGNC gene groups

Histone H1 is one of the five main histone protein families which are components of chromatin in eukaryotic cells. Though highly conserved, it is nevertheless the most variable histone in sequence across species. References: PMID:36180920.

Members (12):
H1-5, H1-0, H1-8, H1-10, H1-7, H1-9P, H1-6, H1-2, H1-12P, H1-1, H1-4, H1-3

Identifier: HGNC group 1935
Parent terms: subgroup of Histones
